GO term: postsynaptic membrane assembly
Species: Bos taurus
Database: Gene Ontology annotations
Description: The aggregation, arrangement and bonding together of a set of components to form a postsynaptic membrane, a specialized area of membrane facing the presynaptic membrane on the tip of the nerve ending and separated from it by a minute cleft (the synaptic cleft).
Identifier: GO:0097104
Synonyms: post-synaptic membrane assembly
Parent terms: is a postsynaptic membrane organization; is a membrane assembly; part of postsynapse assembly
Aspect: biological process
Evidence codes: IBA biological aspect of ancestor; IEA electronic annotation

Genes annotated directly (3):
- NLGN3 (neuroligin 3): involved in, IBA
- NLGN2 (neuroligin 2): involved in, IEA
- LRP4 (LDL receptor related protein 4): involved in, IEA
